Groin pain
Homo sapiens, Human Phenotype Ontology gene annotations

An unpleasant sensation characterized by physical discomfort (such as pricking, throbbing, or aching) localized to the groin region.

Identifier: HP:0031520
Parent terms: is a Pain

Genes with this phenotype in their diseases (2):
- COL2A1 (collagen type II alpha 1 chain): avascular necrosis of femoral head, primary, 1 (OMIM:608805, 1/1); Familial avascular necrosis of femoral head (ORPHA:86820, very frequent)
- TRPV4 (transient receptor potential cation channel subfamily V member 4): Familial avascular necrosis of femoral head (ORPHA:86820, very frequent)
